Organism: Schizosaccharomyces pombe
Source: PomBase single-locus phenotype annotations

Genes whose perturbation gives this phenotype (1):
- pfh1 (DNA repair and recombination protein): pfh1+ (wild_type, Knockdown, Chromatin immunoprecipitation experiment) PMID:27611590

Phenotype: increased replication fork pausing at rDNA
A cellular process phenotype observed in the vegetative growth phase of the life cycle in which replication fork pausing occurs to a greater extent than normal at ribosomal DNA.
Identifier: FYPO:0005768
Synonyms: increased replication fork pausing at rDNA during vegetative growth; increased replication fork pausing at ribosomal DNA; increased replication fork pausing at ribosomal RNA genes; increased replication fork pausing at rRNA genes
Parent terms: is a increased replication fork pausing
